Disease: autosomal dominant distal hereditary motor neuronopathy 13
Species: Drosophila melanogaster
Database: Alliance of Genome Resources disease annotations
Description: An autosomal dominant distal hereditary motor neuronopathy that is characterized by distal muscle weakness and atrophy affecting both the upper and lower limbs, resulting in difficulty walking and poor fine hand motor skills and that has material basis in heterozygous mutation in the BSCL2 gene on chromosome 11q12.
Identifier: DOID:0081401
Synonyms: DHMN5C; DHMN VC; distal hereditary motor neuronopathy, Harding type VC; Distal Hereditary Motor Neuronopathy Type 5C; distal hereditary motor neuronopathy type VC; distal hereditary motor neuropathy, Harding type VC
Parent terms: is a autosomal dominant distal hereditary motor neuronopathy
Evidence codes: IEA electronic annotation

Associated genes (1):
- Seipin (seipin): implicated via orthology, IEA based on BSCL2 (Hsa)
